Organism: Saccharomyces cerevisiae S288C
Source: Saccharomyces Genome Database phenotype annotations

Genes whose perturbation gives this phenotype (55):
- AIM14 (putative metalloreductase): null, classical genetics, SC-galactose, defective invasive growth using the plate-washing assay, but less severe than in a ste12 null; resto PMID:33671669
- ARF3 (Arf family GTPase ARF3): null, classical genetics PMID:23783029; null, classical genetics, glucose depletion, required for glucose depletion-induced agar invasion PMID:26198097
- ARG82 (inositol polyphosphate multikinase): null, classical genetics, reduced haploid invasive growth relative to wt PMID:29939992
- BEM1 (phosphatidylinositol-3-phosphate-binding protein BEM1): null, classical genetics PMID:10637301
- BEM4 (Bem4p): null, classical genetics PMID:31940256
- CAF20 (Caf20p): null, classical genetics, marked decrease in haploid invasive growth PMID:17041186; null, homozygous diploid, nitrogen starvation (SLAD) PMID:17041186
- CDC42 (Rho family GTPase CDC42): conditional, classical genetics, at non-permissive temperature, above 30°C PMID:31940256; reduction of function, classical genetics PMID:31940256
- CLN1 (cyclin CLN1): null, classical genetics, invasiveness defect further enhanced by cln2 null PMID:10581264; null, classical genetics, SLAD containing 2% glucose PMID:14668363
- CLN2 (cyclin CLN2): null, classical genetics, SLAD containing 2% glucose PMID:14668363
- DHH1 (DExD/H-box ATP-dependent RNA helicase DHH1): null, classical genetics, marked decrease in haploid invasive growth PMID:17041186; null, homozygous diploid, nitrogen starvation (SLAD) PMID:17041186; conditional, classical genetics, permissive temperature (30°C), markedly defective in haploid invasive growth PMID:32989641; 3 more
- DIG1 (Dig1p): overexpression, classical genetics PMID:8918885
- ELP2 (Elongator subunit ELP2): null, classical genetics PMID:19633267
- EMP70 (Emp70p): null, classical genetics PMID:18178563
- ERG11 (sterol 14-demethylase): null, classical genetics PMID:26448198
- ERG3 (C-5 sterol desaturase): null, classical genetics PMID:26448198
- FLO11 (Flo11p): null, classical genetics, YP-GAL (2% galactose), reduction in invasive growth on YP-Gal containing 2% galactose; less invasive than the sfg1 null in  PMID:32665277; reduction of function, classical genetics PMID:34467855
- GAL83 (Gal83p): null, classical genetics PMID:12556493
- GAT2 (Gat2p): null, classical genetics PMID:23223039
- GPG1 (Gpg1p): null, classical genetics PMID:12150916
- HMI1 (ATP-dependent 3'-5' DNA helicase): null, classical genetics PMID:10637301
- KCS1 (inositol polyphosphate kinase KCS1): null, classical genetics, reduced haploid invasive growth relative to wt PMID:29939992; unspecified, homozygous diploid, reduction in agar invasion relative to wt PMID:38224949
- KSS1 (mitogen-activated serine/threonine-protein kinase KSS1): null, classical genetics PMID:8001818
- MDM32 (Mdm32p): reduction of function, classical genetics PMID:25144783
- MOT3 (Mot3p): null, classical genetics, SLAD agar PMID:23388641
- MRP21 (mitochondrial 37S ribosomal protein bS21m MRP21): null, classical genetics PMID:10637301
- MSB2 (Msb2p): null, classical genetics PMID:19633267
- NCP1 (NADPH--hemoprotein reductase): null, classical genetics PMID:26448198
- NPR1 (serine/threonine protein kinase NPR1): null, classical genetics PMID:26448198
- OPI1 (transcriptional regulator OPI1): null, classical genetics PMID:16896211
- OPY2 (Opy2p): null, classical genetics PMID:22904036; null, classical genetics PMID:31940256
- PBS2 (mitogen-activated protein kinase kinase PBS2): overexpression, classical genetics PMID:19439450
- PTP1 (tyrosine protein phosphatase PTP1): overexpression, classical genetics PMID:21460040
- PUN1 (Pun1p): null, classical genetics PMID:20228058
- RHO3 (Rho family GTPase RHO3): null, classical genetics PMID:23223039
- RHO5 (Rho family GTPase RHO5): null, classical genetics PMID:23223039; null, classical genetics, YPD (10% glucose), 5-fold reduction in invasive growth on YPD with 2% glucose PMID:32665277
- RIM101 (alkaline-responsive transcriptional regulator RIM101): null, classical genetics PMID:21908597
- RIM13 (Rim13p): null, classical genetics PMID:21908597
- RIM9 (Rim9p): null, classical genetics PMID:21908597
- RME1 (Rme1p): null, classical genetics, SCD media containing 2% glucose PMID:14668363
- RPB4 (DNA-directed RNA polymerase II subunit RPB4): null, classical genetics PMID:18687406
- RPL22A (60S ribosomal protein eL22 RPL22A): null, classical genetics PMID:27478489
- SFG1 (Sfg1p): null, classical genetics, YP-GAL (2% galactose), reduction in invasive growth on YP-Gal containing 2% galactose; less invasive than the sfg1 null in  PMID:32665277; null, classical genetics, YPD (10% glucose), 5-fold decrease in invasive growth on YPD containing 10% glucose; also reduced on YPD containing 2%  PMID:32665277
- SHO1 (osmosensor SHO1): null, classical genetics PMID:19633267; null, classical genetics PMID:31940256
- SNF1 (AMP-activated serine/threonine-protein kinase catalytic subunit SNF1): null, classical genetics PMID:12556493; null, classical genetics, glucose depletion, required for glucose depletion-induced agar invasion PMID:26198097
- STE11 (mitogen-activated protein kinase kinase kinase STE11): null, classical genetics PMID:8001818; null, classical genetics PMID:31940256
- STE12 (homeodomain family transcription factor STE12): null, classical genetics PMID:8001818; unspecified, classical genetics PMID:31810988; null, classical genetics, decreased invasive growth, based on a plate washing assay, in the absence of mating-specific genes ( PMID:38560781
- STE20 (mitogen-activated protein kinase kinase kinase kinase STE20): null, classical genetics PMID:31940256
- STE50 (Ste50p): null, classical genetics PMID:31940256
- STE7 (mitogen-activated protein kinase kinase STE7): null, classical genetics PMID:8001818
- SUI2 (translation initiation factor eIF2 subunit alpha): dominant negative, classical genetics, YPD PMID:28096186
- SUT1 (Sut1p): overexpression, classical genetics, strong inhibition of agar invasion PMID:23223039
- SUT2 (Sut2p): overexpression, classical genetics PMID:26448198
- TMN2 (Tmn2p): null, classical genetics PMID:18178563
- VIP1 (inositol polyphosphate kinase VIP1): null, classical genetics, moderate reduction PMID:20624911
- WHI3 (mRNA-binding protein WHI3): null, classical genetics, YEPD PMID:11691832; unspecified, classical genetics PMID:14685274; reduction of function, classical genetics, invasive growth defect reversed by CLN3 deletion PMID:23471970

Further genes annotated to more specific terms (1):
HSP12

Phenotype: invasive growth: decreased
Penetration of cells into a solid substrate during filamentous growth.
Child terms with annotated genes: invasive growth: decreased (Congo Red) (1)
